portion of tissue
Danio rerio, FishEnrichr library Anatomy GeneRIF Predicted zscore

Set type: genes predicted for the term from their co-expression with genes already linked to it

Genes (41):
- amotl2a (angiomotin like 2a)
- boc (BOC cell adhesion associated, oncogene regulated)
- cdh2 (cadherin 2, type 1, N-cadherin (neuronal))
- cdon (cell adhesion associated, oncogene regulated)
- cemip2 (cell migration inducing hyaluronidase 2)
- col4a5 (collagen type IV alpha 5 chain)
- col4a6 (collagen, type IV, alpha 6)
- crabp2a (cellular retinoic acid binding protein 2, a)
- dld (deltaD)
- epha4a (eph receptor A4a)
- ephb4a (eph receptor B4a)
- fbn3 (fibrillin 3)
- fgfr1a (fibroblast growth factor receptor 1a)
- fgfr2 (fibroblast growth factor receptor 2)
- foxc1a (forkhead box C1a)
- frem1b (Fras1 related extracellular matrix 1b)
- gli1 (GLI family zinc finger 1)
- gli2a (GLI family zinc finger 2a)
- gli2b (GLI family zinc finger 2b)
- gpc4 (glypican 4)
- hmcn2 (hemicentin 2)
- hoxd4a (homeobox D4a)
- isl2a (ISL LIM homeobox 2a)
- lama5 (laminin subunit alpha 5)
- lamb1a (laminin subunit beta 1a)
- mdka (midkine a)
- meis1b (Meis homeobox 1 b)
- myh10 (myosin, heavy chain 10, non-muscle)
- net1 (neuroepithelial cell transforming 1)
- notch3 (notch receptor 3)
- nrarpa (NOTCH regulated ankyrin repeat protein a)
- ptch2 (patched 2)
- smo (smoothened, frizzled class receptor)
- sox9a (SRY-box transcription factor 9a)
- sulf1 (sulfatase 1)
- tfap2a (transcription factor AP-2 alpha)
- vangl2 (VANGL planar cell polarity protein 2)
- wls (Wnt ligand secretion mediator)
- wnt5b (wingless-type MMTV integration site family, member 5b)
- yap1 (Yes1 associated transcriptional regulator)
- znf503 (zinc finger protein 503)
